glutamatergic synapse
Xenopus laevis, Gene Ontology annotations

A synapse that uses glutamate as a neurotransmitter.

Identifier: GO:0098978
Parent terms: is a synapse
Aspect: cellular component
Evidence codes: IEA electronic annotation

Genes annotated directly: located in, IEA (12):
- atp2b2.L (ATPase plasma membrane Ca2+ transporting 2 L homeolog)
- atp2b2.S (ATPase plasma membrane Ca2+ transporting 2 S homeolog)
- atp2b3.S (ATPase, Ca++ transporting, plasma membrane 3 S homeolog)
- atp2b4.S (ATPase plasma membrane Ca2+ transporting 4 S homeolog)
- eps8.L (epidermal growth factor receptor pathway substrate 8 L homeolog)
- eps8.S (epidermal growth factor receptor pathway substrate 8 S homeolog)
- gsg1.L (germ cell associated 1 L homeolog)
- pin1.L (peptidylprolyl cis/trans isomerase, NIMA-interacting 1 L homeolog)
- pin1.S (peptidylprolyl cis/trans isomerase, NIMA-interacting 1 S homeolog)
- prss12.L (serine protease 12 L homeolog)
- tamalin.L (trafficking regulator and scaffold protein tamalin L homeolog)
- tamalin.S (trafficking regulator and scaffold protein tamalin S homeolog)
